Phenotype: Pleuritis
Species: Homo sapiens
Database: Human Phenotype Ontology gene annotations
Description: Inflammation of the pleura.
Identifier: HP:0002102
Synonyms: Inflammation of tissues lining lungs and chest; Pleurisy
Parent terms: is a Abnormal pleura morphology

Genes with this phenotype in their diseases (29):
- C4A (complement C4A (Chido/Rodgers blood group)): Behçet disease (ORPHA:117, occasional)
- CCR1 (C-C motif chemokine receptor 1): Behçet disease (ORPHA:117, occasional)
- CD4 (CD4 molecule): Whipple disease (ORPHA:3452, frequent)
- CTLA4 (cytotoxic T-lymphocyte associated protein 4): Granulomatosis with polyangiitis (ORPHA:900, occasional)
- DNASE1 (deoxyribonuclease 1): systemic lupus erythematosus (OMIM:152700)
- ERAP1 (endoplasmic reticulum aminopeptidase 1): Behçet disease (ORPHA:117, occasional)
- FAS (Fas cell surface death receptor): Behçet disease (ORPHA:117, occasional)
- FCGR2A (Fc gamma receptor IIa): systemic lupus erythematosus (OMIM:152700)
- FCGR2B (Fc gamma receptor IIb): systemic lupus erythematosus (OMIM:152700)
- HLA-B (major histocompatibility complex, class I, B): Behçet disease (ORPHA:117, occasional)
- HLA-DPA1 (major histocompatibility complex, class II, DP alpha 1): Granulomatosis with polyangiitis (ORPHA:900, occasional)
- HLA-DPB1 (major histocompatibility complex, class II, DP beta 1): Granulomatosis with polyangiitis (ORPHA:900, occasional)
- IFNGR1 (interferon gamma receptor 1): Behçet disease (ORPHA:117, occasional)
- IL10 (interleukin 10): Behçet disease (ORPHA:117, occasional)
- IL12A (interleukin 12A): Behçet disease (ORPHA:117, occasional)
- IL12A-AS1 (IL12A antisense RNA 1): Behçet disease (ORPHA:117, occasional)
- IL23R (interleukin 23 receptor): Behçet disease (ORPHA:117, occasional)
- IRF4 (interferon regulatory factor 4): Whipple disease (ORPHA:3452, frequent)
- KLRC4 (killer cell lectin like receptor C4): Behçet disease (ORPHA:117, occasional)
- MEFV (MEFV innate immunity regulator, pyrin): Familial Mediterranean fever (ORPHA:342, frequent); autosomal recessive familial Mediterranean fever (OMIM:249100, 54/115); familial Mediterranean fever, autosomal dominant (OMIM:134610, 4/5); 1 more
- NOD2 (nucleotide binding oligomerization domain containing 2): YAO SYNDROME (OMIM:617321)
- PRG4 (proteoglycan 4): Camptodactyly-arthropathy-coxa-vara-pericarditis syndrome (ORPHA:2848, occasional)
- PRTN3 (proteinase 3): Granulomatosis with polyangiitis (ORPHA:900, occasional)
- PTPN22 (protein tyrosine phosphatase non-receptor type 22): Granulomatosis with polyangiitis (ORPHA:900, occasional)
- STAT4 (signal transducer and activator of transcription 4): Behçet disease (ORPHA:117, occasional)
- TLR4 (toll like receptor 4): Behçet disease (ORPHA:117, occasional)
- TNFRSF1A (TNF receptor superfamily member 1A): TNF receptor 1-associated periodic fever syndrome (OMIM:142680, 10/25); Tumor necrosis factor receptor 1 associated periodic syndrome (ORPHA:32960, frequent)
- TREX1 (three prime repair exonuclease 1): systemic lupus erythematosus (OMIM:152700)
- UBAC2 (UBA domain containing 2): Behçet disease (ORPHA:117, occasional)
